Structure: vas deferens
Species: Caenorhabditis elegans
Database: Alliance of Genome Resources curated wild-type expression
Description: That portion of the male reproductive tract, through which sperm are delivered to the proctodeum and then the cloaca in the tail.  Thus that portion which is distal to the testis, made of a total of 30 cells.
Identifier: WBbt:0005337
Parent terms: is a Anatomy; part of male gonad
Child terms with annotated genes: ves deferens cell (7); vas deferens valve region (4)

Genes expressed here (20):
- try-5 (Trypsin-like protease try-5): (Nematoda Life Stage, in situ reporter) PMID:22125495
- snt-1 (C2 domain-containing protein;Synaptotagmin-1): (Nematoda Life Stage, immunohistochemistry) PMID:8391930
- clec-137 (C-type LECtin): (Nematoda Life Stage, in situ reporter) PMID:30416013
- srf-3 (UDP-galactose/UDP-N-acetylglucosamine transporter srf-3): (Nematoda Life Stage, in situ reporter) PMID:15123614
- plc-3 (1-phosphatidylinositol 4,5-bisphosphate phosphodiesterase gamma plc-3): (Nematoda Life Stage, in situ reporter) PMID:15958491; (Nematoda Life Stage, in situ reporter) PMID:18604269
- clec-207 (C-type lectin domain-containing protein): (Nematoda Life Stage, in situ reporter) PMID:27732864
- fipr-17 (FIP (Fungus-Induced Protein) Related): (Nematoda Life Stage, in situ reporter) PMID:30416013
- egl-8 (1-phosphatidylinositol 4,5-bisphosphate phosphodiesterase;1-phosphatidylinositol 4,5-bisphosphate phosphodiesterase beta egl-8;Phosphoinositide phospholipase C): (Nematoda Life Stage, in situ reporter) PMID:15958491
- C09G12.5 (DUF148 domain-containing protein): (Nematoda Life Stage, in situ reporter) PMID:30416013
- aqp-3 (Aquaporin-3): (Nematoda Life Stage, in situ reporter) PMID:17229810
- ten-1 (EGF-like domain-containing protein;Teneurin-1;Tox-GHH domain-containing protein): (Nematoda Life Stage, in situ reporter) PMID:15936327
- plg-1 (copulatory PLuG formation): (Nematoda Life Stage, expression assay) PMID:18633349; (Nematoda Life Stage, in situ reporter) PMID:18633349
- K09C8.2 (uncharacterized protein): (Nematoda Life Stage, in situ reporter) PMID:15987632; (Nematoda Life Stage, in situ reporter) PMID:16198291
- F59B2.12 (uncharacterized protein): (Nematoda Life Stage, in situ reporter) PMID:27732864
- clec-161 (C-type lectin domain-containing protein 161): (Nematoda Life Stage, in situ reporter) PMID:15987632
- clec-219 (C-type lectin domain-containing protein): (Nematoda Life Stage, in situ reporter) PMID:27732864
- dmd-3 (Doublesex- and mab-3-related transcription factor dmd-3): (L4 larva Ce, in situ reporter) PMID:38880276; (L3 larva Ce, in situ reporter) PMID:38880276; 2 more
- itr-1 (Inositol 1,4,5-trisphosphate receptor itr-1): (Nematoda Life Stage, in situ reporter) PMID:15958491
- plc-4 (Phosphoinositide phospholipase C): (Nematoda Life Stage, in situ reporter) PMID:15958491
- let-721 (Electron transfer flavoprotein-ubiquinone oxidoreductase, mitochondrial): (Nematoda Life Stage, in situ reporter) PMID:19774399

Further genes annotated to more specific terms (4):
lin-29, enpp-1, swm-1, B0207.5
